Organism: Homo sapiens
Source: miEAA, NPInter mature

microRNAs (1):
- hsa-miR-145-3p

microRNA set: UQCRBP2
